# pleurisy

Organism: Xenopus tropicalis
Source: Alliance of Genome Resources disease annotations
Evidence codes: IEA electronic annotation

A pleural disease that is characterized by inflammation of the pleura, the lining of the pleural cavity surrounding the lungs.

Associated genes (19):
- alox5 (arachidonate 5-lipoxygenase): implicated via orthology, IEA based on Alox5 (Rno)
- anxa1 (annexin A1 gene 1): implicated via orthology, IEA based on Anxa1 (Rno)
- anxa1.3 (annexin A1 gene 3): implicated via orthology, IEA based on Anxa1 (Rno)
- bdkrb2 (bradykinin receptor B2): implicated via orthology, IEA based on Bdkrb2 (Rno)
- csf3 (colony stimulating factor 3): implicated via orthology, IEA based on CSF3 (Hsa)
- cxcl8a.2 (C-X-C motif chemokine ligand 8a gene 2): marker via orthology, IEA based on Cxcl2 (Rno)
- cxcl8b.2 (C-X-C motif chemokine ligand 8b gene 2): marker via orthology, IEA based on Cxcl2 (Rno)
- esr1 (estrogen receptor 1): implicated via orthology, IEA based on Esr1 (Rno)
- il1b (interleukin 1 beta): marker via orthology, IEA based on Il1b (Rno)
- LOC100494743 (intercellular adhesion molecule 5): marker via orthology, IEA based on ICAM1 (Hsa)
- LOC100494903 (intercellular adhesion molecule 5): marker via orthology, IEA based on ICAM1 (Hsa)
- LOC105946938 (interleukin-1 beta-like): marker via orthology, IEA based on Il1b (Rno)
- nos2 (nitric oxide synthase 2): marker via orthology, IEA based on Nos2 (Rno)
- pla2g6 (phospholipase A2 group VI): marker via orthology, IEA based on Pla2g6 (Rno)
- prtn3 (proteinase 3): implicated via orthology, IEA based on Elane (Rno)
- ptafr (platelet activating factor receptor): implicated via orthology, IEA based on Ptafr (Rno)
- ptgs2 (prostaglandin-endoperoxide synthase 2): implicated via orthology, IEA based on Ptgs2 (Rno)
- serpine1 (serpin peptidase inhibitor, clade E (nexin, plasminogen activator inhibitor type 1), member 1): implicated via orthology, IEA based on SERPINE1 (Hsa)
- tnf (tumor necrosis factor): implicated via orthology, IEA based on Tnf (Rno)

Identifier: DOID:10247
Synonyms: pleurisies; pleuritides; pleuritis
Parent terms: is a pleural disease; is a Respiratory Tract Infections
